Splenic Endothelial cell - Spleen
Homo sapiens, Enrichr library HuBMAP ASCTplusB augmented 2022

Set type: marker genes of a cell type
Resource: https://hubmapconsortium.github.io/ccf-asct-reporter/

Genes (106):
ABCA8, ABCC3, AC255361.1, ACKR1, ACVRL1, ADAMTS5, ADGRF5, ADGRL4, AIF1L, APLNR, APOE, C1QA, C1QB, C1QC, C1S, C7, CALD1, CAVIN2, CCM2L, CCN2, CD14, CD163, CD163L1, CD34, CD36,
CD5L, CD8A, CLEC14A, CMKLR1, COL12A1, COL3A1, COL4A1, COL4A2, CSF1R, CXCL12, CXCR2P1, DAAM2, DAB2, DSC2, DYSF, EDNRB, EFEMP1, EPB41L3, EPHA7, F8, FPR1, GASK1B, GJA5, GPX3, HEPH,
HGF, HK3, HMOX1, HSPB8, IL34, ITGB5, KCNMA1, KIRREL1, LAMB2, LIFR, LILRB5, LIMCH1, LRP1, LYVE1, MARCO, MGAM, MRNIP, MS4A6A, MXRA5, MXRA7, NES, NFAM1, NKX2-3, NR2F2, OLFML2B,
P3H2, PCDH18, PECAM1, PLVAP, RAB3IL1, RBP7, ROBO4, S100A16, S100A8, SASH1, SEMA3F, SERPINA5, SHANK3, SIGLEC1, SLCO2B1, SLIT2, SPARCL1, SPIC, SRPX2, STAB1, STAB2, TEK, THBD, TLR8, TLX1,
TM4SF1, TM4SF18, TMEM37, VCAM1, VSIG4, VWF
